# cryoglobulinemia

Organism: Homo sapiens
Source: Harmonizome dataset DISEASES Text-mining Gene-Disease Association Evidence Scores
Set type: disease
Association: gene-disease associations from automated text-mining of biomedical literature
Measurement: association by text-mining

A condition characterized by the presence of cryoglobulins in the blood. Cryoglobulins are abnormal proteins that precipitate within the microvasculature on exposure to cold; microvasculature effects of cryoglobulinemia may result in restricted tissue blood flow, tissue hypoxia, and tissue necrosis. --2004 (Experimental Factor Ontology, EFO_0005846)

Genes (115):
- CD79A (CD79a molecule)
- CD81 (CD81 molecule)
- IFNA1 (interferon alpha 1)
- REXO1L1P (REXO1 like 1, pseudogene)
- TSLP (thymic stromal lymphopoietin)
- CD5 (CD5 molecule)
- CXCL10 (C-X-C motif chemokine ligand 10)
- CD27 (CD27 molecule)
- IFNA2 (interferon alpha 2)
- IGKV3-20 (immunoglobulin kappa variable 3-20)
- TNFSF13B (TNF superfamily member 13b)
- FCRLA (Fc receptor like A)
- GALK2 (galactokinase 2)
- FN1 (fibronectin 1)
- ALB (albumin)
- SPPL2A (signal peptide peptidase like 2A)
- TRIM21 (tripartite motif containing 21)
- FCRL5 (Fc receptor like 5)
- C3 (complement C3)
- CXCR3 (C-X-C motif chemokine receptor 3)
- CXCL11 (C-X-C motif chemokine ligand 11)
- RAF1 (Raf-1 proto-oncogene, serine/threonine kinase)
- SOS1 (SOS Ras/Rac guanine nucleotide exchange factor 1)
- CD4 (CD4 molecule)
- IGHV3-9 (immunoglobulin heavy variable 3-9)
- PIGM (phosphatidylinositol glycan anchor biosynthesis class M)
- HLA-DRB1 (major histocompatibility complex, class II, DR beta 1)
- KRAS (KRas proto-oncogene, GTPase)
- MT1H (metallothionein 1H)
- CD19 (CD19 molecule)
- PRTN3 (proteinase 3)
- SH2D1A (SH2 domain containing 1A)
- MAGEE1 (MAGE family member E1)
- FCRL4 (Fc receptor like 4)
- APOH (apolipoprotein H)
- IFNE (interferon epsilon)
- IGLV7-43 (immunoglobulin lambda variable 7-43)
- CLTC (clathrin heavy chain)
- CXCL9 (C-X-C motif chemokine ligand 9)
- TECR (trans-2,3-enoyl-CoA reductase)
- MCAT (malonyl-CoA-acyl carrier protein transacylase)
- TNFRSF21 (TNF receptor superfamily member 21)
- SLC28A1 (solute carrier family 28 member 1)
- BHLHE40 (basic helix-loop-helix family member e40)
- CR1 (complement C3b/C4b receptor 1 (Knops blood group))
- MIRLET7D (microRNA let-7d)
- IL31RA (interleukin 31 receptor A)
- HLA-DQB3 (major histocompatibility complex, class II, DQ beta 3)
- FCGR2B (Fc gamma receptor IIb)
- MIR26B (microRNA 26b)
- PIDD1 (p53-induced death domain protein 1)
- SOX5 (SRY-box transcription factor 5)
- SERPING1 (serpin family G member 1)
- ACTA1 (actin alpha 1, skeletal muscle)
- MALT1 (MALT1 paracaspase)
- PIGN (phosphatidylinositol glycan anchor biosynthesis class N)
- MLLT3 (MLLT3 super elongation complex subunit)
- MYRF (myelin regulatory factor)
- TAF1 (TATA-box binding protein associated factor 1)
- MASP1 (MBL associated serine protease 1)
- CXCL13 (C-X-C motif chemokine ligand 13)
- ENO1 (enolase 1)
- CFP (complement factor properdin)
- BCR (BCR activator of RhoGEF and GTPase)
- LYZ (lysozyme)
- CAND2 (cullin associated and neddylation dissociated 2 (putative))
- TNF (tumor necrosis factor)
- HLA-DRB4 (major histocompatibility complex, class II, DR beta 4)
- H2AC14 (H2A clustered histone 14)
- H2AC7 (H2A clustered histone 7)
- C5AR1 (complement C5a receptor 1)
- H2AZ2 (H2A.Z variant histone 2)
- H2AB2 (H2A.B variant histone 2)
- MACROH2A2 (macroH2A.2 histone)
- CEACAM8 (CEA cell adhesion molecule 8)
- H2AB1 (H2A.B variant histone 1)
- LCK (LCK proto-oncogene, Src family tyrosine kinase)
- H2AJ (H2A.J histone)
- H2AC12 (H2A clustered histone 12)
- MAD2L2 (mitotic arrest deficient 2 like 2)
- H2AC17 (H2A clustered histone 17)
- HM13 (histocompatibility minor 13)
- H2AC8 (H2A clustered histone 8)
- H2AC4 (H2A clustered histone 4)
- FCGR2A (Fc gamma receptor IIa)
- IFNL3 (interferon lambda 3)
- HLA-DRB5 (major histocompatibility complex, class II, DR beta 5)
- CRP (C-reactive protein)
- H2AC11 (H2A clustered histone 11)
- TLR9 (toll like receptor 9)
- MAG (myelin associated glycoprotein)
- FCGR1A (Fc gamma receptor Ia)
- FCGR3B (Fc gamma receptor IIIb)
- MACROH2A1 (macroH2A.1 histone)
- LAG3 (lymphocyte activating 3)
- BIRC3 (baculoviral IAP repeat containing 3)
- GOT1 (glutamic-oxaloacetic transaminase 1)
- PDGFA (platelet derived growth factor subunit A)
- MRI1 (methylthioribose-1-phosphate isomerase 1)
- WDR11 (WD repeat domain 11)
- CASP4 (caspase 4)
- HBE1 (hemoglobin subunit epsilon 1)
- F12 (coagulation factor XII)
- GOT2 (glutamic-oxaloacetic transaminase 2)
- CFI (complement factor I)
- BTNL2 (butyrophilin like 2)
- FGR (FGR proto-oncogene, Src family tyrosine kinase)
- RO60 (Ro60, Y RNA binding protein)
- UBR5 (ubiquitin protein ligase E3 component n-recognin 5)
- IFNB1 (interferon beta 1)
- GGT1 (gamma-glutamyltransferase 1)
- CD86 (CD86 molecule)
- HLA-C (major histocompatibility complex, class I, C)
- PORCN (porcupine O-acyltransferase)
- FCGR3A (Fc gamma receptor IIIa)
